GOBP_POSITIVE_REGULATION_OF_INTERLEUKIN_1_ALPHA_PRODUCTION
Homo sapiens, MSigDB 2026.2.Hs, GO biological process

positive regulation of interleukin-1 alpha production

Exact source: GO:0032730

Members (5):
- IL16 (interleukin 16)
- S100A13 (S100 calcium binding protein A13)
- ISL1 (ISL LIM homeobox 1)
- CALCA (calcitonin related polypeptide alpha)
- NLRP10 (NLR family pyrin domain containing 10)
